# response to reactive oxygen species (GO:0000302)

Organism: Caenorhabditis elegans
Source: WormEnrichr library GO Biological Process GeneRIF
Set type: genes linked to the term through PubMed papers that mention both

Genes (22):
- alh-6 (Aldehyde dehydrogenase domain-containing protein;L-glutamate gamma-semialdehyde dehydrogenase)
- bli-3 (Dual oxidase 1)
- brap-2 (BRCA1-associated protein homolog 2)
- cps-6 (Endonuclease G, mitochondrial)
- crt-1 (Calreticulin)
- daf-16 (Forkhead box protein O)
- efk-1 (Eukaryotic elongation factor 2 kinase)
- elt-3 (Transcription factor elt-3)
- fmo-2 (Flavin-containing monooxygenase)
- glb-5 (Globin domain-containing protein)
- glit-1 (Neuroligin-like protein glit-1)
- hif-1 (Hypoxia-inducible factor 1;PAS domain-containing protein)
- hlh-30 (Helix-loop-helix protein 30)
- ire-1 (Serine/threonine-protein kinase;non-specific serine/threonine protein kinase)
- memo-1 (Protein MEMO1;Protein memo-1 homolog)
- miro-1 (Mitochondrial Rho GTPase 1)
- skn-1 (BZIP domain-containing protein;Protein skinhead-1)
- skr-1 (Skp1-related protein)
- spg-7 (AFG3-like protein spg-7)
- tald-1 (Transaldolase)
- wdr-23 (DDB1- and CUL4-associated factor 11 homolog)
- xrep-4 (F-box domain-containing protein)
